# ammonium channel activity

Organism: Escherichia coli K-12
Source: Gene Ontology annotations
Aspect: molecular function
Evidence codes: IBA biological aspect of ancestor; IDA direct assay; IEA electronic annotation

Enables the energy-independent facilitated diffusion of ammonium through a transmembrane aqueous pore or channel.

Genes annotated directly (1):
- amtB (ammonium transporter): enables, IDA PMID:19273840; IEA; IBA

Identifier: GO:0008519
Parent terms: is a channel activity
